Organism: Mus musculus
Source: TFLink, small- and large-scale evidence (part 1 of 2)

Targets (6278):
1110004F10Rik, 1700069L16Rik, 1810010H24Rik, 1810024B03Rik, 1810062G17Rik, 2010315B03Rik, 2210016L21Rik, 2310009B15Rik, 2310022A10Rik, 2410002F23Rik, 2510039O18Rik, 2610008E11Rik, 2610021A01Rik, 2810021J22Rik, 3300002I08Rik, 3425401B19Rik, 4833439L19Rik, 4930503L19Rik, 4930523C07Rik, 4930550C14Rik, 4930558K02Rik, 4933416I08Rik, 4933424G06Rik, 4933427D14Rik, 6330409D20Rik,
6430550D23Rik, 9130008F23Rik, 9430015G10Rik, 9530068E07Rik, 9930022D16Rik, A130057D12Rik, A330017A19Rik, A430033K04Rik, A4galt, A730061H03Rik, A730071L15Rik, A930002H24Rik, A930003A15Rik, A930033H14Rik, AA986860, Aaas, Aagab, Aak1, Aamp, Aar2, Aars2, Aarsd1, Aatf, Aatk, Abat,
Abca16, Abca3, Abca4, Abcb9, Abcc3, Abcd4, Abcf1, Abcf2, Abcf3, Abcg2, Abhd12, Abhd13, Abhd15, Abhd16a, Abhd17a, Abhd17b, Abhd18, Abhd3, Abhd4, Abhd5, Abhd6, Abi1, Abi3bp, Abitram, Abl1,
Abl2, Ablim1, Abr, Abraxas2, Abtb1, Abtb2, Abtb3, Acaa1a, Acacb, Acad8, Acadm, Acads, Acadsb, Acadvl, Acap2, Acap3, Acat1, Acat2, Acbd3, Acbd4, Acbd5, Acbd6, Acd, Acer2, Acer3,
Acin1, Ackr2, Ackr5, Acly, Aco1, Acot2, Acot7, Acot9, Acox3, Acp1, Acsf3, Acsl1, Actb, Actl6a, Actn3, Actn4, Actr1a, Actr1b, Actr5, Actr6, Acvr1, Acy3, Acyp1, Adad1, Adam15,
Adam19, Adam28, Adam3, Adam9, Adamts1, Adamts10, Adamts12, Adamts13, Adamts17, Adamts3, Adamtsl1, Adamtsl2, Adamtsl4, Adap2, Adar, Adarb1, Adck2, Adck5, Adcy4, Adcy9, Add3, Adgb, Adgra3, Adgre5, Adgrg5,
Adhfe1, Adipor2, Adk, Adm, Adnp, Adprm, Adprs, Adrb2, Adrm1, Adss1, Adss2, Adtrp, Aebp2, Aen, Afap1, Afap1l1, Afdn, Afg1l, Afg3l1, Afg3l2, Agap1, Agap3, Agfg2, Aggf1, Agk,
Agmo, Ago3, Agpat1, Agpat2, Agpat3, Agpat5, Agrn, Agrp, Agtpbp1, Agtr1a, Agtrap, Ahctf1, Ahcyl2, Ahnak, Ahsa2, AI987944, Aida, Aifm2, Aimp1, Aire, Airim, Ajuba, Ak1, Ak2, Ak9,
Akap7, Akap9, Akip1, Akirin1, Akirin2, Akr1b1, Akr1b7, Akr1c12, Akr1c13, Akr1e1, Akt1, Akt1s1, Akt2, Akt3, Alas1, Alcam, Aldh1l1, Aldh1l2, Aldh2, Aldh3a2, Aldh3b1, Aldh7a1, Aldoa, Aldob, Alg1,
Alg11, Alg12, Alg13, Alg3, Alg6, Alg9, Alkbh3, Alkbh4, Alkbh6, Alkbh7, Alms1, Als2, Amdhd1, Amer1, Ammecr1, Amn1, Amotl2, Ampd2, Amph, Amz2, Anapc1, Anapc2, Anapc4, Anapc7, Ang2,
Angel1, Angel2, Angpt2, Ank2, Ankfy1, Ankhd1, Ankle2, Ankmy2, Ankra2, Ankrd13a, Ankrd13c, Ankrd17, Ankrd24, Ankrd26, Ankrd27, Ankrd28, Ankrd42, Ankrd44, Ankrd46, Ankrd52, Ankrd53, Ankrd54, Ankrd55, Anks1, Ano1,
Ano8, Anxa1, Anxa11, Anxa3, Anxa4, Anxa5, Anxa6, Aoc1, Aopep, Aox1, Aox3, Ap1ar, Ap1b1, Ap1s1, Ap1s2, Ap1s3, Ap2a1, Ap2b1, Ap2m1, Ap2s1, Ap3d1, Ap3m1, Ap3s2, Ap4e1, Ap5s1,
Apaf1, Apba3, Apbb2, Apbb3, Apcdd1, Aph1a, Api5, Apln, Aplnr, Aplp2, Apobec1, Apobec2, Apobec3, Apod, Apoe, Apold1, Apon, Apoo, Apool, App, Appl2, Aprt, Aqp1, Aqp5, Aqr,
Araf, Arap1, Arb2a, Arc, Arcn1, Arel1, Arf1, Arf2, Arf3, Arf5, Arfgap2, Arfgef2, Arfrp1, Arhgap12, Arhgap17, Arhgap18, Arhgap19, Arhgap20, Arhgap21, Arhgap23, Arhgap24, Arhgap25, Arhgap26, Arhgap27, Arhgap28,
Arhgap29, Arhgap31, Arhgap32, Arhgap44, Arhgap45, Arhgap6, Arhgdia, Arhgef1, Arhgef18, Arhgef2, Arhgef26, Arhgef37, Arhgef38, Arhgef4, Arhgef6, Arhgef9, Arid2, Arid3b, Arid4a, Ark2n, Arl10, Arl13b, Arl14ep, Arl14epl, Arl15,
Arl16, Arl3, Arl4a, Arl4c, Arl4d, Arl5a, Arl5b, Arl6ip1, Arl6ip4, Arl6ip5, Arl6ip6, Arl8a, Arl8b, Armc1, Armc2, Armc3, Armc5, Armc9, Armcx1, Armcx5, Armcx6, Armh1, Arpc1a, Arpc1b, Arpc3,
Arpc4, Arpc5, Arpc5l, Arpp19, Arrb1, Arrdc1, Arrdc2, Arrdc4, Arsk, Art3, Art4, Art5, Arv1, Arvcf, Asap1, Asap2, Asap3, Asb13, Asb15, Asb3, Asb6, Asb7, Asb8, Asf1a, Asic2,
Asl, Asnsd1, Aspa, Aspm, Asrgl1, Aste1, Asxl1, Atad1, Atad2b, Atad5, Atat1, Atf1, Atf2, Atf3, Atf4, Atf6b, Atf7ip, Atg101, Atg13, Atg14, Atg2b, Atg4a, Atg4b, Atg4c, Atg4d,
Atg5, Atg7, Atic, Atl1, Atl2, Atl3, Atmin, Atosa, Atosb, Atox1, Atp10a, Atp10d, Atp13a1, Atp13a2, Atp13a3, Atp1a1, Atp1a2, Atp1b1, Atp1b2, Atp23, Atp2a3, Atp2b4, Atp2c1, Atp2c2, Atp5f1b,
Atp5f1d, Atp5f1e, Atp5if1, Atp5mc1, Atp5mc3, Atp5me, Atp5mf, Atp5mj, Atp5pd, Atp6ap1, Atp6v0a2, Atp6v0b, Atp6v0c, Atp6v0d2, Atp6v1a, Atp6v1b2, Atp6v1c1, Atp6v1c2, Atp6v1e1, Atp6v1f, Atp6v1g1, Atp6v1g2, Atp6v1h, Atp7a, Atp7b,
Atp8b1, Atp8b2, Atp8b3, Atp9a, Atp9b, Atpaf1, Atpaf2, Atr, Atrip, Atrn, Atrx, Atxn10, Atxn1l, Atxn2, Atxn7l1, Atxn7l2, Atxn7l3b, AU040320, AU041133, Auh, Aunip, Auts2, Axin1, Axl, Azi2,
Azin2, B230217C12Rik, B2m, B3galt4, B3gat3, B3gnt8, B4galt1, B4galt7, B4gat1, B9d1, Bace1, Bach1, Bad, Bag3, Bag4, Bag6, Bahcc1, Bahd1, Baiap2, Baiap2l1, Bak1, Banp, Bap1, Bax, Baz1a,
Baz2b, Bbc3, Bbip1, Bbof1, Bbs5, Bbx, BC025920, BC049762, Bcar1, Bcas1, Bcas2, Bcat1, Bcat2, Bccip, Bcdin3d, Bckdk, Bcl11a, Bcl2l12, Bcl2l13, Bcl2l15, Bcl3, Bcl6b, Bcl7c, Bclaf3, Bcor,
Bcorl1, Bcr, Bdp1, Bend5, Bet1, Bgn, Bicc1, Bicd1, Bicd2, Bid, Bik, Bin1, Bin3, Birc3, Blcap, Blm, Bloc1s2, Bloc1s3, Bloc1s4, Bloc1s5, Bltp1, Bltp3b, Blvra, Blzf1, Bmal2,
Bmf, Bmp1, Bmp2, Bmp2k, Bmp3, Bmp4, Bmp5, Bmp6, Bmpr1b, Bmpr2, Bms1, Bmx, Bmyc, Bnip1, Bnip2, Bola1, Bola2, Bola3, Bop1, Bpnt2, Bptf, Brat1, Brca1, Brca2, Brcc3,
Brd1, Brd2, Brd3, Brd4, Brinp1, Brip1, Brme1, Brox, Brpf3, Brwd3, Bscl2, Bst2, Btaf1, Btbd1, Btbd19, Btbd2, Btbd3, Btbd6, Btbd8, Btf3, Btg1, Btnl9, Bub3, Bud13, Bud23,
Bysl, Bzw1, Bzw2, C1d, C1galt1, C1qbp, C1qtnf1, C1qtnf6, C2cd2, C2cd4b, C5ar2, C8g, Ca14, Ca2, Ca9, Caap1, Cab39, Cab39l, Cables2, Cabyr, Cachd1, Cacna1g, Cacna2d1, Cacnb1, Cacnb2,
Cacnb3, Cacybp, Cadm1, Cadps2, Cage1, Calcrl, Cald1, Calhm2, Calm1, Calm2, Calm3, Calml3, Calml4, Calr, Calu, Camk1, Camk1d, Camk1g, Camk2b, Camkmt, Caml, Camsap1, Camsap2, Camta2, Cant1,
Canx, Cap1, Capn15, Capn2, Caprin2, Capza2, Capzb, Card10, Card19, Carinh, Carmil1, Carnmt1, Cars1, Cars2, Caskin2, Casp12, Casp3, Casp4, Casp8ap2, Cass4, Cast, Castor2, Casz1, Catip, Catspere2,
Catsperg1, Cav2, Cavin2, Cavin3, Cbarp, Cbfa2t3, Cbfb, Cbl, Cbln3, Cbr1, Cbr2, Cbr4, Cbx1, Cbx2, Cbx6, Cbx8, Cc2d1a, Cc2d1b, Ccdc107, Ccdc12, Ccdc120, Ccdc121rt3, Ccdc124, Ccdc126, Ccdc127,
Ccdc13, Ccdc137, Ccdc14, Ccdc146, Ccdc148, Ccdc158, Ccdc163, Ccdc17, Ccdc174, Ccdc18, Ccdc181, Ccdc186, Ccdc191, Ccdc25, Ccdc28b, Ccdc30, Ccdc32, Ccdc33, Ccdc38, Ccdc40, Ccdc43, Ccdc50, Ccdc57, Ccdc61, Ccdc62,
Ccdc66, Ccdc78, Ccdc82, Ccdc85b, Ccdc86, Ccdc87, Ccdc88a, Ccdc92, Ccdc93, Ccdc97, Ccdc9b, Ccl2, Ccl25, Ccl27a, Ccm2, Ccn2, Ccn3, Ccnb1, Ccnc, Ccnd1, Ccnd2, Ccnd3, Ccndbp1, Ccne2, Ccnf,
Ccng1, Ccnh, Ccnjl, Ccnk, Ccnl1, Ccnl2, Ccnq, Ccnt1, Ccnyl1, Ccr5, Ccs, Ccsap, Ccser2, Cct6b, Cct8, Ccz1, Cd151, Cd2, Cd200, Cd200r3, Cd248, Cd24a, Cd28, Cd2ap, Cd300e,
Cd40, Cd44, Cd47, Cd81, Cd9, Cd93, Cda, Cdadc1, Cdan1, Cdc123, Cdc14a, Cdc16, Cdc20, Cdc23, Cdc25a, Cdc25b, Cdc34, Cdc37, Cdc37l1, Cdc40, Cdc42, Cdc42ep2, Cdc42ep3, Cdc42ep4, Cdc42se1,
Cdc42se2, Cdc45, Cdc7, Cdc73, Cdca3, Cdca5, Cdca8, Cdcp1, Cdh1, Cdh13, Cdh23, Cdh5, Cdk1, Cdk10, Cdk12, Cdk16, Cdk18, Cdk19, Cdk20, Cdk2ap2, Cdk4, Cdk5rap1, Cdk5rap2, Cdk5rap3, Cdk7,
Cdkl1, Cdkl3, Cdkl5, Cdkn1a, Cdkn1b, Cdkn2b, Cdkn2d, Cdo1, Cdr2, Cds2, Cdt1, Cdyl, Cebpzos, Celf1, Celsr1, Celsr2, Cemip2, Cenatac, Cenpa, Cenpb, Cenpe, Cenpf, Cenpi, Cenpl, Cenpq,
Cenpt, Cenpw, Cenpx, Cep104, Cep131, Cep152, Cep164, Cep19, Cep250, Cep41, Cep57, Cep72, Cep76, Cep78, Cep83, Cep85, Cep85l, Cep95, Cept1, Cers2, Cers4, Cers6, Cert1, Ces1d, Ces2b,
Cfap119, Cfap126, Cfap184, Cfap20dc, Cfap210, Cfap251, Cfap45, Cfap52, Cfap61, Cfap69, Cfap97, Cfdp1, Cfi, Cfl1, Cfl2, Cgas, Cgn, Chac2, Champ1, Chchd1, Chchd6, Chd2, Chd4, Chd6, Chd9,
Chek2, Cherp, Chfr, Chi3l1, Chid1, Chka, Chmp1a, Chmp1b2, Chmp2a, Chmp4b, Chmp6, Chmp7, Chn1, Chpf2, Chpt1, Chrng, Chst12, Chst14, Chst7, Chst8, Churc1, Ciao2b, Ciao3, Ciapin1, Cib1,
Cic, Cilk1, Cimap1b, Cinp, Cipc, Cirbp, Cisd1, Cisd3, Cited4, Ckap2l, Ckap5, Ckb, Cklf, Clca2, Clca3a1, Clcc1, Clcn2, Clcn4, Clcn5, Clcn7, Cldn10, Cldn12, Cldn13, Cldn15, Cldn18,
Cldn2, Cldn4, Cldn5, Cldn7, Cldnd1, Clec16a, Clec1a, Clec2d, Clec2g, Clhc1, Clic1, Clic3, Clic4, Clic5, Clint1, Clk1, Clk2, Clk4, Clns1a, Clpb, Clpp, Clptm1l, Clpx, Cltb, Clu,
Cluh, Clybl, Cmah, Cmas, Cmc1, Cmc4, Cmklr2, Cmpk2, Cmss1, Cmtm3, Cmtm4, Cmtm6, Cmtm8, Cmtr1, Cndp2, Cnep1r1, Cngb1, Cnih1, Cnih4, Cnksr3, Cnnm4, Cnot11, Cnot3, Cnot4, Cnot6,
Cnot6l, Cnp, Cnpy2, Cnpy3, Cnr2, Cnst, Cntd1, Cntln, Cntnap2, Cntrl, Coa3, Coa6, Coa7, Cobll1, Cog1, Cog2, Cog6, Cog7, Coil, Col13a1, Col15a1, Col16a1, Col18a1, Col1a1, Col22a1,
Col24a1, Col27a1, Col28a1, Col3a1, Col4a5, Col6a1, Col6a2, Col6a3, Colec10, Colgalt2, Commd4, Commd6, Commd7, Commd8, Commd9, Comt, Cop1, Copa, Copb1, Cope, Copg1, Cops4, Cops5, Cops6, Cops7a,
Cops7b, Cops9, Copz1, Copz2, Coq10b, Coq2, Coq4, Coq6, Coq7, Coq8a, Coq9, Coro1b, Coro1c, Coro2b, Coro7, Cotl1, Cox10, Cox14, Cox16, Cox17, Cox18, Cox20, Cox4i1, Cox5b, Cox5b-ps,
Cox6b1, Cox6b2, Cox6c, Cox7a2, Cox7b, Cox7c, Cox8a, Cpa2, Cpd, Cpeb2, Cpeb3, Cped1, Cplane1, Cplane2, Cpne1, Cpne3, Cpq, Cpsf1, Cpsf3, Cpsf4l, Cpsf6, Cpsf7, Cpt1a, Cpt1c, Cptp,
Cracr2b, Crb3, Crbn, Crcp, Creb3l1, Creb3l2, Creb3l3, Crebl2, Crebzf, Creg1, Creld2, Crem, Crh, Crim1, Crip2, Cript, Crispld2, Crk, Crlf3, Crls1, Crmp1, Crnkl1, Crocc, Crtc1, Crtc2,
Crtc3, Cryba4, Cryzl1, Cryzl2, Csde1, Cse1l, Csf2rb, Csgalnact2, Csnk1d, Csnk1g3, Csnk2a2, Cspg4, Cspp1, Csrnp2, Cst3, Cstad, Cstdc2, Cstf2, Ctbp2, Ctc1, Ctdnep1, Ctdp1, Ctdspl, Cth, Ctla2a,
Ctla2b, Ctnna1, Ctnnal1, Ctnnb1, Ctnnbip1, Ctnnbl1, Ctnnd1, Ctns, Ctps1, Ctr9, Ctsa, Ctsb, Ctsd, Ctse, Ctsf, Ctsh, Ctsl, Ctso, Cttn, Ctu2, Ctxn1, Cuedc1, Cuedc2, Cul3, Cul4a,
Cul5, Cuta, Cux1, Cwc15, Cx3cl1, Cxadr, Cxcl10, Cxcl15, Cxcl17, Cxxc5, Cyb561a3, Cyb5b, Cyb5r1, Cyb5r3, Cyb5r4, Cybc1, Cyc1, Cycs, Cyhr1, Cyld, Cyp2ab1, Cyp2e1, Cyp4b1, Cyp4f13, Cyp4f16,
Cyp4f17, Cyria, Cyrib, Cysltr1, Cysltr2, Cystm1, Cyth2, Cyth3, Czib, D16Ertd472e, D17H6S53E, D630036H23Rik, D8Ertd738e, D930048N14Rik, Daam1, Dab2ip, Dact1, Dact2, Dact3, Daglb, Dapk2, Dapk3, Dapp1, Dars1, Dars2,
Daxx, Dazap1, Dazap2, Dbf4, Dbil5, Dbn1, Dbnl, Dbp, Dbr1, Dbt, Dcaf1, Dcaf10, Dcaf11, Dcaf15, Dcaf17, Dcaf6, Dcaf7, Dcaf8, Dcakd, Dcbld1, Dcbld2, Dcdc2c, Dclre1a, Dclre1c, Dcp1b,
Dcph1, Dctn2, Dctn3, Dctn4, Dctn5, Dctn6, Dctpp1, Dcun1d1, Dcun1d2, Dcun1d3, Dcxr, Dda1, Ddb1, Ddc, Ddhd2, Ddi2, Ddit4, Ddost, Ddt, Ddx1, Ddx11, Ddx18, Ddx19a, Ddx19b, Ddx20,
Ddx23, Ddx25, Ddx27, Ddx31, Ddx39b, Ddx3x, Ddx3y, Ddx46, Ddx47, Ddx49, Ddx51, Ddx52, Ddx55, Ddx56, Ddx59, Deaf1, Decr2, Dedd2, Def6, Defb42, Defb45, Degs1, Dek, Dele1, Dennd10,
Dennd11, Dennd1a, Dennd2c, Dennd2d, Dennd3, Dennd4c, Denr, Depdc5, Depdc7, Desi1, Desi2, Det1, Dexi, Dffa, Dffb, Dgat1, Dgat2, Dgcr6, Dgcr8, Dgka, Dgkd, Dgke, Dgki, Dgkq, Dgkz,
Dglucy, Dhcr7, Dhdds, Dhdh, Dhps, Dhrs11, Dhrs3, Dhrs7, Dhrs7b, Dhx15, Dhx29, Dhx32, Dhx34, Dhx35, Dhx36, Dhx38, Dhx40, Dhx8, Dhx9, Diaph1, Diaph2, Dicer1, Dido1, Dimt1, Dip2c,
Dipk2a, Dipk2b, Dis3l, Disp1, Disp2, Dixdc1, Dkc1, Dlc1, Dlg1, Dlgap4, Dlgap5, Dll1, Dlst, Dmac1, Dmac2, Dmac2l, Dmd, Dmpk, Dmtf1, Dmwd, Dmxl1, Dnaaf1, Dnaaf19, Dnaaf5, Dnah6,
Dnai1, Dnai2, Dnaja1, Dnaja3, Dnaja4, Dnajb1, Dnajb11, Dnajb12, Dnajb3, Dnajb4, Dnajb9, Dnajc10, Dnajc11, Dnajc12, Dnajc13, Dnajc15, Dnajc18, Dnajc19, Dnajc2, Dnajc25, Dnajc27, Dnajc3, Dnajc30, Dnajc4, Dnajc6,
Dnajc8, Dnal4, Dnali1, Dnase1l1, Dnase2a, Dnm1, Dnm2, Dnm3, Dnmt3a, Dnmt3l, Dnttip1, Doc2b, Dock1, Dock6, Dock9, Dok1, Dok4, Dolk, Dop1a, Dpcd, Dpf2, Dph6, Dph7, Dpm1, Dpm2,
Dpm3, Dpp3, Dpp8, Dpt, Dpy19l3, Dpyd, Dpysl3, Dram2, Drc10, Drc11, Drc4, Drg2, Drosha, Dsel, Dsp, Dspp, Dstn, Dstyk, Dtd2, Dtl, Dtwd2, Dtx2, Dtx3, Dtymk, Duox2,
Dus1l, Dus2, Dus3l, Dusp12, Dusp15, Dusp26, Dusp3, Dusp4, Dusp5, Dusp7, Dvl2, Dvl3, Dxo, Dym, Dync1h1, Dync1i2, Dync2i1, Dync2li1, Dynll1, Dynll2, Dynlrb2, Dynlt1, Dynlt2b, Dynlt3, Dynlt4,
Dyrk1b, Dysf, Dzank1, E030025P04Rik, E2f2, E2f7, Eaf1, Eaf2, Ebf1, Ece1, Ece2, Ech1, Echdc1, Echdc3, Echs1, Eci1, Ecm1, Ecpas, Ecsit, Eda2r, Edc3, Edc4, Edem1, Edem2, Edem3,
Edf1, Edn3, Ednrb, Eea1, Eef1a1, Eef1akmt2, Eef1akmt4, Eef1e1, Eef2k, Eef2kmt, Eefsec, Eeig1, Eeig2, Eepd1, Efcab10, Efcab14, Efhb, Efhc1, Efna4, Efnb1, Efnb2, Eftud2, Egfl7, Egflam, Egfr,
Egln1, Egln3, Egr3, Ehbp1, Ehbp1l1, Ehd1, Ehd2, Ehd3, Ehd4, Ehf, Ehmt1, Ei24, Eid2, Eid2b, Eif1ax, Eif2ak1, Eif2ak2, Eif2ak4, Eif2b2, Eif2b3, Eif2b5, Eif2d, Eif3c, Eif3e, Eif3f,
Eif3g, Eif3h, Eif3i, Eif3k, Eif3l, Eif4a1, Eif4a3, Eif4e2, Eif4ebp1, Eif4enif1, Eif5b, Eif6, Eipr1, Elac1, Elac2, Elapor2, Elavl1, Elavl2, Elavl4, Elf2, Elf3, Elf4, Ell2, Elmo1, Elmo2,
Eln, Eloa, Elof1, Elovl5, Elp1, Elp4, Elp5, Emc1, Emc3, Emc6, Emc7, Emc8, Emcn, Emd, Eme1, Eme2, Emg1, Emilin1, Eml1, Eml5, Eml6, Emp2, Emp3, Enah, Endog,
Eng, Eno4, Enox2, Enpp5, Ensa, Entpd1, Entpd5, Entpd7, Entr1, Entrep3, Eogt, Ep300, Ep400, Epas1, Epb41, Epb41l1, Epb41l4b, Epg5, Epha2, Epha3, Epha7, Ephb1, Ephb3, Ephb4, Ephb6,
Ephx1, Epn1, Epn3, Eps15, Eps15l1, Eps8, Eps8l1, Eps8l2, Eral1, Erbb2, Erbb3, Ercc1, Ercc2, Ercc3, Ercc5, Ercc6, Ergic1, Ergic3, Erh, Eri1, Eri3, Erich1, Erlec1, Erlin1, Erlin2,
Ermp1, Ern1, Erp44, Errfi1, Esam, Esco1, Esd, Esf1, Esm1, Espl1, Espn, Esrp1, Esrra, Esyt3, Etfa, Etfbkmt, Etfdh, Etl4, Ets1, Ets2, Etv1, Etv3, Etv5, Eva1b, Eva1c,
Evc2, Evi5, Evl, Evpl, Ewsr1, Exo5, Exoc2, Exoc3, Exoc4, Exoc5, Exoc6, Exoc7, Exosc1, Exosc10, Exosc2, Exosc7, Exosc9, Exph5, Ext1, Ext2, Extl3, Eya3, Ezh1, Ezh2, Ezr,
F2rl2, F2rl3, F8, F8a, Faap100, Faap20, Fabp5, Fads3, Faf1, Faf2, Faim, Fam107a, Fam107b, Fam110a, Fam110d, Fam114a2, Fam120b, Fam124b, Fam133b, Fam135a, Fam149a, Fam161b, Fam167b, Fam168a, Fam169b,
Fam171a1, Fam171a2, Fam174a, Fam174b, Fam178b, Fam181b, Fam185a, Fam193a, Fam199x, Fam20c, Fam216a, Fam219a, Fam219b, Fam220a, Fam221a, Fam221b, Fam222a, Fam222b, Fam234b, Fam241a, Fam32a, Fam3a, Fam3c, Fam3d, Fam43a,
Fam50a, Fam53a, Fam53b, Fam76a, Fam76b, Fam78a, Fam78b, Fam81a, Fam89b, Fam8a1, Fam90a1b, Fam98a, Fam98b, Fam98c, Fan1, Fanca, Fancc, Fancd2, Fance, Fancl, Fank1, Farp1, Farsa, Fas, Fastkd2,
Fastkd5, Fate1, Fau, Fbf1, Fbl, Fblim1, Fbrsl1, Fbxl12, Fbxl18, Fbxl20, Fbxl21, Fbxl3, Fbxl6, Fbxl8, Fbxo10, Fbxo21, Fbxo24, Fbxo25, Fbxo28, Fbxo30, Fbxo31, Fbxo32, Fbxo34, Fbxo45, Fbxo46,
Fbxo48, Fbxo9, Fbxw11, Fbxw17, Fbxw2, Fbxw4, Fbxw5, Fbxw7, Fbxw9, Fcf1, Fcho2, Fcsk, Fdx2, Fech, Fem1c, Fen1, Fermt2, Fermt3, Fetub, Fgd4, Fgd6, Fgf5, Fgfbp1, Fgfr1op2, Fgfr2,
Fgfr4, Fgfrl1, Fggy, Fh1, Fhad1, Fhip2b, Fhit, Fhl1, Fhl4, Fibin, Fibp, Fig4, Fign, Fignl1, Filip1, Filip1l, Fip1l1, Fkbp11, Fkbp15, Fkbp1a, Fkbp2, Fkbp5, Fkbp7, Fkbp8, Fkbpl,
Fktn, Flacc1, Flcn, Fli1, Flna, Flot1, Flot2, Flrt3, Flt1, Flt3l, Flvcr1, Flvcr2, Flywch1, Fmn2, Fmnl2, Fmnl3, Fmo1, Fmo2, Fmo5, Fmr1, Fn3krp, Fnbp1, Fndc11, Fndc3a, Fntb,
Focad, Fos, Fosb, Foxa3, Foxd2, Foxf2, Foxn3, Foxp2, Foxred1, Foxs1, Fpgs, Fpgt, Frat1, Frem2, Frmd4a, Frmd4b, Frmd5, Frmd6, Frmd8, Frs2, Fry, Fscn1, Fsd1l, Fstl1, Ftl1,
Fto, Ftsj3, Fubp1, Fuca1, Fuca2, Fundc2, Fut10, Fut8, Fuz, Fv1, Fxr1, Fxyd1, Fxyd5, Fyco1, Fyn, Fyttd1, Fzd10, Fzd2, Fzd3, Fzd5, Fzd8, G0s2, G2e3, G3bp1, G430095P16Rik,
G6pc3, Gabarapl2, Gabbr1, Gabrp, Gadd45g, Gak, Gale, Galk1, Galk2, Galnt10, Galnt18, Galnt2, Galntl6, Galr3, Gamt, Ganc, Garem1, Garin1b, Garre1, Gars1, Gas2, Gas2l1, Gas6, Gata2, Gata3,
Gata5, Gatad2a, Gatb, Gatc, Gatd1, Gatd3a, Gba2, Gbf1, Gbp10, Gbp11, Gbp6, Gbp7, Gbp9, Gcat, Gcc2, Gcfc2, Gch1, Gclc, Gcn1, Gcnt1, Gcnt2, Gcsh, Gdap2, Gde1, Gdi1,
Gdpd5, Gdpgp1, Gem, Gemin4, Gemin6, Get3, Get4, Gfm1, Gfod1, Gfpt2, Gfra1, Gfus, Gga2, Ggnbp1, Ggnbp2, Ggta1, Ghdc, Ghr, Gid4, Gid8, Gigyf2, Gimap4, Gimap5, Ginm1, Gins1,
Gipr, Git1, Git2, Gja4, Gja5, Gjc1, Gk, Gla, Glb1l3, Glcci1, Glce, Gle1, Glipr2, Glis3, Glmn, Glmp, Glod4, Glp1r, Glrx, Glrx3, Glrx5, Glt28d2, Glt8d1, Gltp, Gm10190,
Gm10392, Gm10447, Gm10642, Gm10643, Gm10699, Gm10778, Gm10782, Gm10941, Gm10985, Gm11042, Gm11175, Gm11627, Gm12185, Gm12258, Gm17482, Gm17571, Gm19426, Gm20390, Gm20422, Gm20449, Gm20458, Gm20503, Gm20517, Gm20604, Gm20661,
Gm20708, Gm21969, Gm21992, Gm26920, Gm26938, Gm27021, Gm27029, Gm28036, Gm28042, Gm28043, Gm28539, Gm29394, Gm29427, Gm29609, Gm37240, Gm37988, Gm42878, Gm43302, Gm49948, Gm5108, Gm5113, Gm525, Gm527, Gm5444, Gm5447,
Gm5475, Gm5617, Gm6034, Gm6658, Gm826, Gm973, Gm9903, Gm9922, Gm9949, Gm9958, Gmcl1, Gmeb2, Gmfg, Gmppa, Gmppb, Gmps, Gna12, Gna14, Gnai1, Gnai2, Gnai3, Gnb1, Gne, Gng12, Gng5,
Gng8, Gngt2, Gnl2, Gnpat, Gnpda2, Gnpnat1, Gnptg, Golga1, Golga2, Golga3, Golga4, Golga7, Golim4, Golm2, Golph3, Golt1b, Gorasp1, Gorasp2, Gosr1, Gpaa1, Gpalpp1, Gpam, Gpat4, Gpatch1, Gpatch11,
Gpatch2, Gpatch3, Gpatch4, Gpbp1, Gpc4, Gpd2, Gphr, Gpihbp1, Gpkow, Gpn3, Gpnmb, Gpr107, Gpr108, Gpr137, Gpr137c, Gpr146, Gpr155, Gpr180, Gpr4, Gprasp1, Gprc5b, Gprc6a, Gprin3, Gps1, Gps2,
Gpsm1, Gpsm2, Gpt2, Gpx1, Gpx3, Gramd2b, Gramd4, Grb2, Grcc10, Grem2, Grhpr, Gria3, Grina, Gripap1, Grk2, Grk3, Gsap, Gsdmd, Gsg1, Gsk3a, Gskip, Gsn, Gss, Gstk1, Gstm1,
Gstm7, Gsto1, Gsto2, Gstp1, Gtf2a1, Gtf2a2, Gtf2b, Gtf2i, Gtf3c1, Gtf3c2, Gtf3c3, Gtf3c4, Gtf3c6, Gtpbp2, Gtpbp3, Gtpbp8, Gtse1, Gucy1a1, Gucy1b1, Gucy1b2, Guf1, Gulp1, Gusb, Gxylt1, Gys1,
H13, H1f1, H1f10, H1f2, H1f3, H1f4, H1f5, H2-D1, H2-K1, H2-Q4, H2-T22, H2-T23, H2-T24, H2ac11, H2ac13, H2ac18, H2ac20, H2ac21, H2ac22, H2ac23, H2ac4, H2ac6, H2ac7, H2ac8, H2ax,
H2az1, H2bc14, H2bc21, H2bc4, H2bc9, H3-3a, H3c1, H3c2, H4c1, H60b, H6pd, Hacd2, Hacd4, Hace1, Hadha, Hadhb, Haghl, Hapln1, Hars1, Hars2, Hat1, Haus1, Haus2, Haus3, Haus5,
Haus6, Havcr1, Hax1, Hbp1, Hccs, Hdac10, Hdac11, Hdac4, Hdac5, Hdac8, Hdac9, Hdc, Hddc3, Hdgf, Hdgfl2, Hdgfl3, Hdhd2, Hdhd3, Heatr5a, Heatr5b, Heatr6, Hebp1, Heca, Hectd3, Hectd4,
Hecw2, Heg1, Helq, Helz2, Hemk1, Hepacam2, Herc1, Herc4, Herc6, Herpud2, Hes6, Hexa, Hexb, Hexim2, Hgs, Hgsnat, Hhip, Hibch, Hic1, Hid1, Hif1a, Hif1an, Hif3a, Higd1b, Hinfp,
Hint1, Hint2, Hip1, Hipk1, Hirip3, Hist1h2ap, Hivep2, Hivep3, Hjurp, Hk2, Hltf, Hmbs, Hmg20a, Hmgb1, Hmgb3, Hmgcl, Hmgcr, Hmgcs1, Hmgn1, Hmgn2, Hmgn3, Hmox1, Hmox2, Hnf1b, Hnrnpa0,
Hnrnpa3, Hnrnpc, Hnrnpdl, Hnrnph1, Hnrnph2, Hnrnpk, Hnrnpl, Hnrnpll, Hnrnpm, Homer1, Hopx, Hoxa4, Hoxa7, Hpcal1, Hpcal4, Hpf1, Hpgd, Hprt1, Hps3, Hps4, Hps6, Hras, Hrct1, Hs1bp3, Hs2st1,
Hs3st1, Hsbp1, Hscb, Hsd11b1, Hsd17b10, Hsd17b4, Hsd17b7, Hsd17b8, Hsd3b7, Hsdl1, Hsdl2, Hsf1, Hsf2, Hsf3, Hsf4, Hsp90aa1, Hsp90ab1, Hspa12b, Hspa1a, Hspa1b, Hspa1l, Hspa5, Hspa8, Hspa9, Hspb2,
Hspb6, Hspb8, Hspb9, Hspbap1, Hspbp1, Hspd1, Hspe1, Hspg2, Htr2b, Huwe1, Hyal3, Hycc1, Hycc2, Hyi, Hykk, Hyou1, Hypk, Iars2, Icam1, Icam2, Ice1, Ice2, Id1, Id2, Id4,
Idh1, Idh3a, Idh3b, Idnk, Ido2, Ids, Idua, Ier3, Ier3ip1, Ier5, Ier5l, Iffo1, Iffo2, Ifi209, Ifi213, Ifi27, Ifi35, Ifi47, Ifit1, Ifit1bl2, Ifitm3, Ifngr1, Ifngr2, Ift22, Ift38,
Ift46, Ift54, Ift70a2, Ift74, Ift80, Ift81, Ift88, Igbp1, Igf2, Igf2r, Igfbp4, Igfbp5, Igfbp6, Ighmbp2, Igsf3, Igsf5, Igsf9b, Igtp, Iigp1, Ikbip, Ikbkb, Ikbkg, Ikzf5, Il11ra1, Il13ra1,
Il13ra2, Il16, Il17ra, Il17rc, Il17rd, Il17re, Il18bp, Il1a, Il1r1, Il1rl2, Il1rn, Il2, Il20rb, Il22ra1, Il33, Il34, Il6ra, Ildr1, Ilf2, Ilk, Ilkap, Immp1l, Imp3, Imp4, Impact,
Inafm2, Inava, Incenp, Inf2, Ing5, Inha, Inhca, Inka1, Ino80, Ino80b, Ino80e, Inpp1, Inpp4a, Inpp4b, Inpp5a, Inpp5d, Inpp5e, Inpp5f, Inppl1, Insig2, Ints1, Ints11, Ints13, Ints14, Ints2,
Ints3, Ints5, Ints6, Ints6l, Ints7, Ints8, Intu, Invs, Ip6k1, Ip6k2, Ipcef1, Ipmk, Ipo11, Ipo13, Ipo4, Ipo5, Ipo7, Ipo8, Ipo9, Ipp, Iqcb1, Iqce, Iqch, Iqsec2, Irag1,
Irag2, Irak2, Ireb2, Irf2bp1, Irf2bpl, Irf3, Irf5, Irf6, Irf7, Irf8, Irgm2, Irx1, Irx2, Isca2, Iscu, Isg20, Ism1, Isoc1, Isoc2b, Itfg2, Itga10, Itga2b, Itga3, Itga4, Itga6,
Itga8, Itga9, Itgav, Itgb1bp1, Itgb3, Itgb5, Itgb6, Itih1, Itm2a, Itm2c, Itpa, Itpka, Itpkb, Itpkc, Itpr3, Itprip, Itpripl1, Itsn1, Ivd, Iws1, Izumo4, Jade2, Jade3, Jagn1, Jak3,
Jam2, Jam3, Jarid2, Jdp2, Jmjd4, Jmjd7, Jmjd8, Josd1, Jph1, Jph2, Jph4, Jpt1, Jrkl, Jtb, Jup, Kalrn, Kank3, Kansl1, Kantr, Kars1, Kat14, Kat2a, Kat8, Katna1, Katnb1,
Katnbl1, Katnip, Kazald1, Kazn, Kbtbd2, Kcna2, Kcna3, Kcnc2, Kcnc3, Kcne3, Kcne4, Kcnip3, Kcnj15, Kcnq1, Kcnt1, Kcnu1, Kctd12b, Kctd13, Kctd17, Kctd18, Kctd2, Kctd20, Kctd21, Kctd3, Kctd5,
Kctd6, Kctd8, Kdelr1, Kdelr2, Kdelr3, Kdf1, Kdm1a, Kdm1b, Kdm2b, Kdm3a, Kdm3b, Kdm4b, Kdm4d, Kdm5c, Kdm7a, Khdrbs1, Khk, Khnyn, Khsrp, Kiaa0100, Kidins220, Kif11, Kif13b, Kif14, Kif15,
Kif18a, Kif1b, Kif20b, Kif21b, Kif22, Kif23, Kif24, Kif26a, Kif2c, Kif3b, Kif4, Kif5b, Kif7, Kifap3, Kifbp, Kifc1, Kifc3, Kifc5b, Kirrel1, Kiss1r, Kit, Kitl, Klc1, Klc3, Klf13,
Klf15, Klf2, Klf5, Klhdc1, Klhdc3, Klhdc4, Klhdc8b, Klhl10, Klhl11, Klhl13, Klhl15, Klhl20, Klhl21, Klhl23, Klhl25, Klhl26, Klhl28, Klhl35, Klhl36, Klhl38, Klhl42, Klhl7, Kmt2b, Kmt5a, Kmt5c,
Knl1, Kpna1, Kpna2, Kpna3, Kpna7, Kpnb1, Kri1, Krr1, Krt18, Krt222, Krt7, Krt8, Krt80, Krtap10-4, Krtap9-1, Krtcap2, Ksr1, Kti12, Ktn1, Kxd1, Kyat1, L2hgdh, L3mbtl3, Lactb, Lactb2,
Lage3, Lalba, Lama3, Lamb1, Lamb2, Lamb3, Lamc1, Lamc2, Lamp1, Lamp2, Lamtor4, Lamtor5, Lancl1, Laptm4b, Large2, Larp1, Larp1b, Larp4, Larp4b, Lars2, Las1l, Lasp1, Lats2, Layn, Lbh,
Lbp, Lbr, Lcp1, Lcp2, Ldaf1, Ldah, Ldb2, Ldha, Ldhb, Ldlrad3, Lect2, Lef1, Lekr1, Lemd1, Lemd3, Leng8, Leo1, Lepr, Lgals1, Lgals12, Lgals3, Lgals3bp, Lgals8, Lgals9, Lgr4,
Lhfpl6, Lhfpl7, Lhx1, Lifr, Lig4, Lilrb4a, Lilrb4b, Lima1, Limch1, Limk1, Lims1, Lin37, Lin54, Lin9, Lins1, Lipa, Litaf, Lix1l, Llgl1, Lman1, Lman2l, Lmbr1, Lmbrd2, Lmf1, Lmna,
Lmntd1, Lmo2, Lmo7, Lmtk2, Lnpk, Lnx2, Lonp1, Lonrf3, Lox, Loxl1, Loxl3, Lpar1, Lpar3, Lpar6, Lpcat1, Lpcat3, Lpin1, Lpin2, Lpp, Lratd2, Lrba, Lrch1, Lrch3, Lrch4, Lrguk,
Lrig3, Lrp1, Lrp11, Lrp5, Lrp8, Lrpap1, Lrr1, Lrrc14, Lrrc18, Lrrc2, Lrrc27, Lrrc28, Lrrc40, Lrrc45, Lrrc46, Lrrc47, Lrrc51, Lrrc56, Lrrc57, Lrrc63, Lrrc71, Lrrc8a, Lrrc8d, Lrrfip1, Lrrfip2,
Lrriq3, Lrriq4, Lrrk1, Lrrk2, Lrrn3, Lrsam1, Lrwd1, Lsg1, Lsm1, Lsm10, Lsm12, Lsm2, Lsm3, Lsm5, Lsm6, Lsm7, Lsm8, Lsp1, Lta4h, Ltb, Ltbr, Ltf, Ltn1, Luc7l, Lurap1l,
Luzp1, Ly6c1, Ly6e, Ly6g6d, Lyn, Lynx1, Lypla1, Lypla2, Lyplal1, Lyrm1, Lyrm7, Lyset, Lysmd4, Lzic, Lztfl1, Lzts1, Lzts2, M1ap, M6pr, Mab21l2, Macir, Maco1, Macrod2, Mad1l1, Madd,
Maea, Maf1, Maff, Mafg, Mafk, Maged1, Magix, Magoh, Magohb, Mak16, Mal2, Malsu1, Malt1, Maml1, Maml2, Maml3, Mamld1, Mamstr, Man1a, Man1c1, Man2a1, Man2b1, Man2c1, Manba, Manbal,
Manea, Manf, Mansc1, Map1a, Map1b, Map1lc3a, Map1lc3b, Map2k1, Map2k2, Map2k3, Map2k4, Map2k5, Map2k6, Map3k10, Map3k12, Map3k14, Map3k2, Map3k20, Map3k3, Map3k4, Map3k6, Map3k9, Map4k1, Map4k2, Map4k5,
Map7, Map7d1, Map9, Mapk1, Mapk14, Mapk1ip1, Mapk1ip1l, Mapk8, Mapk8ip3, Mapkapk2, Mapkapk5, Mapkbp1, Mapre1, Mapt, Marchf2, Marchf3, Marchf5, Marchf8, Marf1, Mark3, Mars2, Marveld1, Maskbp3, Mast3, Matr3,
Mau2, Max, Mb21d2, Mbd2, Mbd3, Mbip, Mbnl1, Mbp, Mbtd1, Mbtps1, Mbtps2, Mcat, Mcc, Mccc2, Mcee, Mcf2l, Mcm10, Mcm3, Mcm3ap, Mcm4, Mcm8, Mcmbp, Mcoln1, Mcph1, Mcrip1,
Mcrip2, Mcu, Mdc1, Mdh1b, Mdk, Mdm2, Mdm4, Mdn1, Me2, Mea1, Meaf6, Meak7, Mecp2, Med10, Med11, Med13, Med15, Med17, Med18, Med19, Med20, Med22, Med24, Med25, Med26,
Med27, Med28, Med29, Med30, Med31, Med4, Med7, Med8, Med9, Mef2d, Megf11, Megf8, Meig1, Meis1, Meis2, Men1, Mest, Met, Metap1, Mettl13, Mettl14, Mettl15, Mettl16, Mettl2, Mettl21e,
Mettl22, Mettl27, Mettl28, Mettl4, Mettl5, Mettl6, Mettl8, Mex3b, Mex3c, Mex3d, Mfap1a, Mfap1b, Mfap3, Mfap4, Mfn1, Mfn2, Mfng, Mfsd1, Mfsd11, Mfsd12, Mfsd6l, Mfsd8, Mgat1, Mgat4a, Mgat4b,
Mgat5, Mgmt, Mgp, Mia3, Mib1, Mib2, Mical1, Mical2, Micall2, Micu1, Mid1, Mideas, Midn, Mief1, Mief2, Mien1, Mier1, Mier2, Mier3, Mif, Miip, Milr1, Mims2, Mindy1, Mindy3

Transcription factor: Foxf1 (forkhead box F1)
